Gene set: chr5q32
Species: Homo sapiens
Database: MSigDB 2026.2.Hs, positional gene sets
Description: Ensembl 116 genes in cytogenetic band chr5q32
Exact source: Ensembl 116 human gene annotation on the GRCh38.p14 reference chromosomes only.

Members (88):
POU4F3-AS1, RPS20P4, PPP2R2B-IT1, GPR151, SLC26A2, PPP2R2B-AS2, CAMK2A, FBXO38, RPL7P1, PDGFRB, MIR143, TRPC6P2, RNA5SP196, RBM27, RPL29P14, RPL35AP17, EEF1GP2, PCYOX1L, ASS1P10, MFFP2, SH3TC2, STK32A, FBXO38-DT, STK32A-AS1, IL17B-AS1,
SCGB3A2, KRT8P48, ADRB2, RPL35AP16, TCOF1, SPINK13, SPINK5, C5orf46, CSF1R, TIGD6, RNU7-180P, RNU6-588P, PGBD4P3, SH3RF2, AFAP1L1, RBM27-POU4F3, GRPEL2, SPINK7, POU4F3, RN7SL868P, MIR584, GRPEL2-AS1, ENSG00000293883, ARHGEF37-AS1, AFAP1L1-AS2,
RNU6-732P, PRELID2, SPINK9, ABLIM3, PPP2R2B, TCERG1, PPP2R2B-AS3, MIR145, DPYSL3, LNPPS, SPINK14, GRXCR2, HMGXB3, JAKMIP2-AS1, ARHGEF37, RN7SKP145, ARSI, PDE6A, CSNK1A1, U3, JAKMIP2-AS2, HTR4, PLAC8L1, MIR378A, HTR4-AS1,
SH3TC2-DT, JAKMIP2, PPARGC1B, RN7SL791P, SPINK1, SLC6A7, IL17B, LARS1, CDX1, MARCOL, HMGN1P16, SPINK6, CARMN
